# negative regulation of single-species biofilm formation in or on host organism

Organism: Macaca mulatta
Source: Gene Ontology annotations
Aspect: biological process
Evidence codes: IBA biological aspect of ancestor; IEA electronic annotation

Any process that stops, prevents or reduces the frequency, rate or extent of single-species biofilm formation in or on host organism.

Genes annotated directly (2):
- BPIFA1 (BPI fold containing family A member 1): involved in, IBA; IEA
- LTF (lactotransferrin): involved in, IEA

Identifier: GO:1900229
Synonyms: down regulation of single-species biofilm formation in or on host organism; down-regulation of single-species biofilm formation in or on host organism; downregulation of single-species biofilm formation in or on host organism
Parent terms: is a negative regulation of single-species biofilm formation; is a regulation of single-species biofilm formation in or on host organism
Regulates: negatively regulates single-species biofilm formation in or on host organism
